Organism: Drosophila melanogaster
Source: Alliance of Genome Resources disease annotations
Further genes annotated only to more specific terms: 388
Evidence codes: IEA electronic annotation

Associated genes (1):
- Fer3HCH (Ferritin 3 heavy chain homologue): implicated via orthology, IEA based on FTL (Hsa)

Disease: basal ganglia disease
A brain disease that is characterized by dysfunctional movement, located in basal ganglia that has material basis in diseased components of the basal ganglia and associated neural circuits.
Identifier: DOID:679
Synonyms: basal ganglia diseases; Basal Ganglia Disorder; basal ganglia disorders; Extrapyramidal Disorder; Extrapyramidal Disorders; Lenticulostriate Disorder
Parent terms: is a brain disease
Child terms with annotated genes: biotin-responsive basal ganglia disease (3); basal ganglia calcification (14); syndromic X-linked intellectual disability 5 (1); Parkinsonism (256); childhood-onset dystonia with optic atrophy and basal ganglia abnormalities (1); Waisman syndrome (1); basal ganglia cerebrovascular disease (2); Gilles de la Tourette syndrome (6); Huntington's disease (81); pantothenate kinase-associated neurodegeneration (1); multiple system atrophy (14); progressive supranuclear palsy (7); Wilson disease (17); Dystonia Musculorum Deformans (4); frontotemporal dementia (37)
